Organism: Homo sapiens
Source: Gene Ontology annotations
Aspect: molecular function
Evidence codes: IBA biological aspect of ancestor; IDA direct assay; IEA electronic annotation; TAS traceable author statement

Genes annotated directly (1):
- SMUG1 (single-strand-selective monofunctional uracil-DNA glycosylase 1): enables, IDA PMID:12161446; IDA PMID:12718543; TAS; IEA; 1 more

GO term: single-strand selective uracil DNA N-glycosylase activity
Catalysis of the cleavage of the N-C1' glycosidic bond between the damaged DNA base and the deoxyribose sugar, releasing a free base and leaving an apyrimidinic (AP) site. Enzymes with this activity recognize and remove uracil bases present in single-stranded DNA.
Identifier: GO:0017065
Synonyms: single-strand selective monofunctional uracil-DNA glycosylase activity
Parent terms: is a uracil DNA N-glycosylase activity
